# negative regulation of protein kinase b signaling

Organism: Homo sapiens
Source: Harmonizome dataset GO Biological Process Annotations
Set type: biological process
Association: gene-biological process associations from curated gene annotations
Measurement: association by literature curation

Any process that stops, prevents, or reduces the frequency, rate or extent of protein kinase B signaling, a series of reactions mediated by the intracellular serine/threonine kinase protein kinase B. (Gene Ontology, GO_0051898)

Genes (32):
MUL1, DRD3, HYAL2, FLCN, PHLDA3, PTEN, PLEKHA1, KLF4, MSTN, TSC2, IGF1R, DDIT3, CIB1, BANK1, MAGI2, INPP5K, DRD2, RACK1, EPHA2, DAG1, DLG1, LMBRD1, RAPGEF1, SIRT1, PDCD6,
NHERF1, PTPRJ, CAVIN3, XDH, MMP3, SFRP5, PKHD1

Link: http://amigo.geneontology.org/amigo/term/GO:0051898
